Organism: Candida albicans SC5314
Source: Gene Ontology annotations
Aspect: biological process
Evidence codes: IBA biological aspect of ancestor

Genes annotated directly (1):
- CAALFM_C404980WA (uncharacterized protein): involved in, IBA

GO term: acetyl-CoA transmembrane transport
The process in which acetyl-CoA is transported across a membrane. Acetyl-CoA is a derivative of coenzyme A in which the sulfhydryl group is acetylated; it is a metabolite derived from several pathways (e.g. glycolysis, fatty acid oxidation, amino-acid catabolism) and is further metabolized by the tricarboxylic acid cycle. It is a key intermediate in lipid and terpenoid biosynthesis.
Identifier: GO:0035348
Synonyms: acetyl-CoA membrane transport
Parent terms: is a acetyl-CoA transport; is a purine-containing compound transmembrane transport
